GO term: actin filament organization
Species: Candida dubliniensis CD36
Database: Gene Ontology annotations
Description: A process that is carried out at the cellular level which results in the assembly, arrangement of constituent parts, or disassembly of cytoskeletal structures comprising actin filaments. Includes processes that control the spatial distribution of actin filaments, such as organizing filaments into meshworks, bundles, or other structures, as by cross-linking.
Identifier: GO:0007015
Synonyms: actin filament organisation
Parent terms: is a supramolecular fiber organization; part of actin cytoskeleton organization
Child terms with annotated genes: actin polymerization or depolymerization (5); actin nucleation (6); actin crosslink formation (1); actin filament bundle organization (3); actomyosin contractile ring assembly actin filament organization (1)
Aspect: biological process
Evidence codes: IEA electronic annotation

Genes annotated directly (2):
- END3 (End3p): acts upstream of or within, IEA
- RVS162 (Rvs162p): acts upstream of or within, IEA

Further genes annotated to more specific terms (13):
ARC15, ARC18, ARC19, ARC35, ARC40, ARP3, BNI1, BZZ1, IQG1, MYO2, PFY1, SAC6, SCP1
